Organism: Homo sapiens
Source: Harmonizome
Biomolecular interactions between metabolites and proteins, such as processing enzymes, curated from literature

## D-4-Hydroxy-2-oxoglutarate
Genes: GOT1, GOT2

## Palmitaldehyde
Genes: DBI, FAR1, FAR2, RHO, SGPL1

## 1-Methylxanthine
A monomethylxanthine having the methyl group located at the 1-position. It is a metabolite of caffeine in humans. (Chemical Entities of Biological Interest Ontology, CHEBI_68443)
Genes: CYP1A2, XDH

## Normetanephrine
Genes: COMT, MAOA, MAOB

## Selenite
Genes: TXNRD1, TXNRD2, TXNRD3

## D-2-Hydroxyglutaric acid
Genes: ADHFE1, D2HGDH

## Cysteic acid
An amino sulfonic acid that is the sulfonic acid analogue of cysteine. (Chemical Entities of Biological Interest Ontology, CHEBI_21260)
Genes: CSAD, GAD1, GAD2, GOT1, GOT2

## Guaiacol
Genes: COMT, LRTOMT

## 1-Methylhistamine
Genes: HNMT, MAOA, MAOB

## Ercalcitriol
Genes: CYP24A1, CYP27B1

## Hydroquinone
A benzenediol comprising benzene core carrying two hydroxy substituents para to each other. (Chemical Entities of Biological Interest Ontology, CHEBI_17594)
Genes: NQO1, NQO2, PON1, PON2, PON3, TYR

## 2,5-Dioxopentanoate
The conjugate base of 2,5-dioxopentanoic acid; major species at pH 7.3. (Chemical Entities of Biological Interest Ontology, CHEBI_58136)
Genes: ALDH1B1, ALDH2, ALDH3A2

## Dimethindene
Genes: CHRM2, HRH1

## 4-Nitrocatechol
A member of the class of catechols that is benzene-1,2-diol substituted by a nitro group at position 4.It is the by-product of the hydroxylation of p-nitrophenol. (Chemical Entities of Biological Interest Ontology, CHEBI_16318)
Genes: CYP2E1

## 5-Hydroxykynurenine
A modified amino acid that is kynurenine bearing a hydroxy group at the position para to the anilino group. (Chemical Entities of Biological Interest Ontology, CHEBI_2076)
Genes: AFMID, DDC

## 7-Ketocholesterol
A cholestanoid that consists of cholesterol bearing an oxo substituent at position 7. (Chemical Entities of Biological Interest Ontology, CHEBI_64294)
Genes: HSD11B1

## Indan-1-ol
An alcohol that has formula C9H10O. (Chemical Entities of Biological Interest Ontology, CHEBI_16697)
Genes: AKR1C1, AKR1C3

## Dibucaine
Genes: BCHE, CALM1, SCN10A, SCN5A

## N-Methylserotonin
A member of the class of tryptamines that is serotonin in which one of the hydrogens attached to the primary amino group is replaced by a methyl group. (Chemical Entities of Biological Interest Ontology, CHEBI_48294)
Genes: INMT, MAOA

## Allysine
An alpha-amino acid consisting of lysine having an oxo group in place of the side-chain amino group. (Chemical Entities of Biological Interest Ontology, CHEBI_17027)
Genes: AASDH, AASS

## 2-Hydroxyestradiol
Genes: COMT, CYP1B1, PRMT3

## Eucalyptol
Genes: CYP3A4

## Ciliatine
Genes: PCYT2

## Eugenol
Genes: UGT2B17, UGT2B28

## Glycoursodeoxycholic acid
Genes: GLYAT, GLYATL1, GLYATL2, GLYATL3

## Deferasirox
Genes: CYP3A4

## 1-Hydroxyphenanthrene
Genes: HEMK1, METTL2B, METTL6, BUD23

## 11-Dehydrocorticosterone
An 11-oxo steroid that is corticosterone in which the hydroxy substituent at the 11beta position has been oxidised to give the corresponding ketone. (Chemical Entities of Biological Interest Ontology, CHEBI_78600)
Genes: AKR1D1, HSD11B1, HSD11B2

## CDP-glycerol
A nucleotide-alditol having cytidine-5'-diphosphate and glycerol as the nucleotide and alditol components respectively. (Chemical Entities of Biological Interest Ontology, CHEBI_17885)
Genes: ADPRM

## L-Arabinose
The L-enantiomer of arabinose. (Chemical Entities of Biological Interest Ontology, CHEBI_30849)
Genes: AKR1B1, AKR1B10


Collection: HMDB Metabolites of Enzymes
